# alpha-L-arabinofuranosidase activity

Organism: Macaca mulatta
Source: Gene Ontology annotations
Aspect: molecular function
Evidence codes: IEA electronic annotation

Catalysis of the hydrolysis of terminal non-reducing alpha-L-arabinofuranoside residues in alpha-L-arabinosides.

Genes annotated directly (2):
- OTOG (otogelin): enables, IEA
- OTOGL (otogelin like): enables, IEA

Identifier: GO:0046556
Synonyms: polysaccharide alpha-L-arabinofuranosidase activity
Parent terms: is a hydrolase activity, hydrolyzing O-glycosyl compounds
